Relations of Homo sapiens FSCN3 in curated interaction databases, through Pathway Commons

FSCN3 interacts with FLAD1 (IntAct/BioGRID) [PMID 28514442, 33961781]; GLMN (IntAct/BioGRID) [PMID 28514442, 33961781]; PPP5C (BioGRID) [PMID 33961781]; PRAME (IntAct/BioGRID) [PMID 28514442, 33961781].